Gene set: Protein processing in endoplasmic reticulum
Species: Saccharomyces cerevisiae
Database: YeastEnrichr library KEGG 2019
Set type: genes taking part in a curated pathway

Genes (88):
- OST4 (olichyl-diphosphooligosaccharide--protein glycotransferase OST4)
- CDC53 (cullin CDC53)
- SHP1 (protein phosphatase regulator SHP1)
- CWH41 (mannosyl-oligosaccharide glucosidase)
- HLJ1 (type I HSP40 co-chaperone HLJ1)
- RAD23 (Rad23p)
- EUG1 (protein disulfide isomerase EUG1)
- SEC12 (Sar family guanine nucleotide exchange factor SEC12)
- USA1 (Usa1p)
- GTB1 (Gtb1p)
- MNS1 (mannosyl-oligosaccharide 1,2-alpha-mannosidase)
- ROT2 (glucan 1,3-alpha-glucosidase ROT2)
- MPD1 (protein disulfide isomerase MPD1)
- YOS9 (Yos9p)
- YET3 (Yet3p)
- HRT1 (SCF ubiquitin ligase complex subunit HRT1)
- SSS1 (translocon subunit SSS1)
- IRE1 (bifunctional endoribonuclease/protein kinase IRE1)
- EMP46 (Emp46p)
- UBC5 (E2 ubiquitin-conjugating protein UBC5)
- UFD1 (polyubiquitin-binding protein UFD1)
- NPL4 (nuclear protein localization protein 4)
- OST2 (dolichyl-diphosphooligosaccharide-protein glycotransferase)
- OST1 (dolichyl-diphosphooligosaccharide--protein glycotransferase subunit OST1)
- SBH1 (Arf family guanine nucleotide exchange factor SBH1)
- SEC13 (GTPase-activating protein SEC13)
- UFD2 (ubiquitin-ubiquitin ligase UFD2)
- OST6 (dolichyl-diphosphooligosaccharide--protein glycotransferase)
- WBP1 (dolichyl-diphosphooligosaccharide-protein glycotransferase)
- SED4 (GTPase-activating protein SED4)
- SEC24 (COPII subunit SEC24)
- LHS1 (Hsp70 family chaperone LHS1)
- SSM4 (E3 ubiquitin-protein ligase SSM4)
- UBC4 (E2 ubiquitin-conjugating protein UBC4)
- DFM1 (Dfm1p)
- SSA4 (Hsp70 family chaperone SSA4)
- SSE2 (adenyl-nucleotide exchange factor SSE2)
- SUI2 (translation initiation factor eIF2 subunit alpha)
- SSB2 (Hsp70 family ATPase SSB2)
- SSA1 (Hsp70 family ATPase SSA1)
- DER1 (derlin)
- SSA2 (Hsp70 family chaperone SSA2)
- STT3 (dolichyl-diphosphooligosaccharide--protein glycosyltransferase subunit STT3)
- PNG1 (peptide-N4-(N-acetyl-beta-glucosaminyl)asparagine amidase)
- SKP1 (SCF ubiquitin ligase subunit SKP1)
- EPS1 (protein disulfide isomerase EPS1)
- CUE1 (Cue1p)
- OST5 (dolichyl-diphosphooligosaccharide--protein glycotransferase subunit)
- HSC82 (Hsp90 family chaperone HSC82)
- SAR1 (Arf family GTPase SAR1)
- SEC61 (translocon subunit SEC61)
- MNL2 (putative mannosidase MNL2)
- SWP1 (dolichyl-diphosphooligosaccharide-protein glycotransferase)
- CDC48 (AAA family ATPase CDC48)
- SEC31 (Sec31p)
- FES1 (Hsp70 nucleotide exchange factor FES1)
- SSH1 (Ssh1p)
- YDJ1 (type I HSP40 co-chaperone YDJ1)
- DSK2 (ubiquitin domain-containing protein DSK2)
- OST3 (dolichyl-diphosphooligosaccharide--protein glycotransferase OST3)
- SEC62 (Sec63 complex subunit SEC62)
- SNL1 (Snl1p)
- UBC7 (E2 ubiquitin-conjugating protein UBC7)
- GCN2 (serine/threonine-protein kinase GCN2)
- SSA3 (Hsp70 family ATPase SSA3)
- EMP47 (Emp47p)
- HSP42 (heat shock protein HSP42)
- PDI1 (protein disulfide isomerase PDI1)
- HSP26 (chaperone protein HSP26)
- DOA1 (Doa1p)
- SIL1 (Sil1p)
- KAR2 (Hsp70 family ATPase KAR2)
- SEC63 (protein-transporting protein SEC63)
- UBC6 (E2 ubiquitin-conjugating protein UBC6)
- SCJ1 (Scj1p)
- UBX2 (Ubx2p)
- HRD1 (E3 ubiquitin-protein ligase HRD1)
- JEM1 (Jem1p)
- CNE1 (calnexin)
- SBH2 (Arf family guanine nucleotide exchange factor SBH2)
- SFB3 (Sfb3p)
- SEC23 (GTPase-activating protein SEC23)
- OTU1 (ubiquitin-specific protease OTU1)
- KRE5 (Kre5p)
- SSE1 (adenyl-nucleotide exchange factor SSE1)
- SFB2 (COPII subunit SFB2)
- HSP82 (Hsp90 family chaperone HSP82)
- HRD3 (ubiquitin ligase complex subunit HRD3)
